Organism: Mus musculus
Source: miEAA, miRBase Seed family mature

microRNAs (1):
mmu-miR-877-5p

microRNA set: UAGAGGA
